Clover yellow vein virus: curated Gene Ontology annotations
Source: UniProt-GOA
Evidence codes: ISS sequence or structural similarity

host cell cytoplasm (cellular component, GO:0030430)
- P20177 (Genome polyprotein): located in, ISS
